# MS48107

Organism: Homo sapiens
Source: Probes & Drugs

Targets (4):
- GPR68 (G protein-coupled receptor 68): allosteric modulator; biochemical pActivity 5.85
- HTR2B (5-hydroxytryptamine receptor 2B): cellular pActivity 6.51
- MTNR1A (melatonin receptor 1A): cellular pActivity 5.86
- MTNR1B (melatonin receptor 1B): cellular pActivity 6.12
